# SIRT3

Organism: Homo sapiens
Source: Enrichr library BioPlex 2017
Set type: proteins that physically interact with the named protein or belong to its complex
Resource: http://bioplex.hms.harvard.edu/

Genes (21):
- ASS1 (argininosuccinate synthase 1)
- ATP5F1D (ATP synthase F1 subunit delta)
- CA5A (carbonic anhydrase 5A)
- CNP (2',3'-cyclic nucleotide 3' phosphodiesterase)
- DMC1 (DNA meiotic recombinase 1)
- FECH (ferrochelatase)
- HSPD1 (heat shock protein family D (Hsp60) member 1)
- LSM14B (LSM family member 14B)
- METAP1D (methionyl aminopeptidase type 1D, mitochondrial)
- MRPL42 (mitochondrial ribosomal protein L42)
- MTG2 (mitochondrial ribosome associated GTPase 2)
- NDUFA10 (NADH:ubiquinone oxidoreductase subunit A10)
- NDUFS7 (NADH:ubiquinone oxidoreductase core subunit S7)
- NIT1 (nitrilase 1)
- OXLD1 (oxidoreductase like domain containing 1)
- REG4 (regenerating family member 4)
- SDHA (succinate dehydrogenase complex flavoprotein subunit A)
- SDHB (succinate dehydrogenase complex iron sulfur subunit B)
- TMEM25 (transmembrane protein 25)
- TRIM43 (tripartite motif containing 43)
- YBEY (ybeY metalloendoribonuclease)
